# histone demethylase activity

Organism: Rattus norvegicus
Source: Gene Ontology annotations
Aspect: molecular function
Evidence codes: IEA electronic annotation; ISO sequence orthology; ISS sequence or structural similarity

Catalysis of the removal of a methyl group from a histone.

Genes annotated directly (5):
- Jmjd6 (jumonji domain containing 6, arginine demethylase and lysine hydroxylase): enables, ISS; ISO
- Kdm4b (lysine demethylase 4B): enables, IEA; ISO
- Phf2 (PHD finger protein 2): enables, IEA
- Phf8 (PHD finger protein 8): enables, IEA; ISO
- Phf8l (PHD finger protein 8 like): enables, IEA

Genes annotated directly: enables, ISO (4):
Kdm4c, Kdm4a, Kdm4d, Kdm1a

Shown not to apply (1):
- Jarid2 (jumonji and AT-rich interaction domain containing 2): enables, ISO

Further genes annotated to more specific terms (21):
Hr Jmjd1c Kdm1b Kdm2a Kdm2b Kdm3a Kdm3b Kdm5a Kdm5b Kdm5c Kdm5d Kdm6a Kdm6b Kdm7a Kdm8 Rad23a Rad23b Riox1 Riox2 Rsbn1 Uty

Identifier: GO:0032452
Parent terms: is a protein demethylase activity; is a histone modifying activity
Child terms with annotated genes: histone H3 demethylase activity (27); histone H4 demethylase activity (8)
